cfa-miR-8803
Canis lupus familiaris, miRDB v6.0

Method: targets predicted by MirTarget, scored from 50 to 100; a score above 80 is most likely real

Predicted targets, score 80 to 90 (16):
CLYBL, HNRNPR, LOC477539, UNC45B, GPRC5A, TANC2, PAX9, CNR1, SYT4, DNTTIP2, MASP1, DDB1, DHRS7B, RNF128, MAPK10, ALDOB

Predicted targets, score 90 to 100 (4):
- WDFY3 (WD repeat and FYVE domain containing 3)
- THNSL2 (threonine synthase like 2)
- OCLN (occludin)
- ATG4A (autophagy related 4A cysteine peptidase)

Transcript models since retired from RefSeq, score 80 or more (22):
XM_014120290, XM_005624234, XM_014120294, XM_005624236, XM_014116396, XM_005630052, XM_005624237, XM_005624238, XM_014120289, XM_005618435, XM_014120288, XM_014120287, XM_014120291, XM_014120292, XM_014112490, XM_014112491, XM_014114273, XM_014110165, XM_014120295, XM_014113669, XM_014114272, XM_845104
